Organism: Arabidopsis thaliana
Source: Gene Ontology annotations
Aspect: biological process
Evidence codes: IDA direct assay; IEA electronic annotation; IMP mutant phenotype

Genes annotated directly (6):
- AT1G17610 (Disease resistance protein (TIR-NBS class)): acts upstream of or within, IMP PMID:10811971
- BOR1 (HCO3- transporter family): acts upstream of or within, IMP PMID:9390427
- BOR4 (HCO3- transporter family): acts upstream of or within, IMP PMID:18048682
- NIP5;1 (NOD26-like intrinsic protein 5;1): acts upstream of or within, IDA PMID:16679457; IMP PMID:16679457 | involved in, IEA
- NIP6;1 (NOD26-like intrinsic protein 6;1): acts upstream of or within, IMP PMID:18952773 | involved in, IEA
- NIP7;1 (NOD26-like intrinsic protein 7;1): involved in, IEA

GO term: borate transport
The directed movement of borate into, out of or within a cell, or between cells, by means of some agent such as a transporter or pore. Borate is the anion (BO3)3-; boron is a group 13 element, with properties which are borderline between metals and non-metals.
Identifier: GO:0046713
Parent terms: is a inorganic anion transport
Child terms with annotated genes: borate transmembrane transport (5)
